Organism: Homo sapiens
Source: miEAA, NPInter mature

microRNAs (25):
- hsa-miR-665
- hsa-miR-613
- hsa-miR-103a-2-5p
- hsa-miR-429
- hsa-miR-1298-5p
- hsa-miR-219a-5p
- hsa-miR-200c-3p
- hsa-miR-28-3p
- hsa-miR-342-3p
- hsa-miR-200b-5p
- hsa-miR-487a-3p
- hsa-miR-138-2-3p
- hsa-miR-3139
- hsa-miR-212-5p
- hsa-miR-181b-3p
- hsa-miR-338-3p
- hsa-miR-302a-3p
- hsa-miR-4262
- hsa-miR-490-3p
- hsa-miR-154-3p
- hsa-miR-18a-3p
- hsa-miR-302b-3p
- hsa-miR-296-3p
- hsa-miR-22-3p
- hsa-miR-708-3p

microRNA set: TP53TG1
